Joint swelling
Homo sapiens, Enrichr library DisGeNET

Set type: genes associated with a disease
Resource: https://www.disgenet.org

Genes (66):
MCAM, TP53, LACC1, CCN6, FGB, FGA, AIP, SLCO2A1, IFNG, CTLA4, CD86, CCR5, MBL2, ATP7B, ELANE, MIF, F2RL1, GPR101, CCL2, ASAH1, TNF, IL6R, HLA-DRB1, IL2RB, FGG,
SOCS3, IL23A, ANKH, SLC52A1, CHEK2, IL1RN, PAEP, RORC, C5AR1, LMX1B, STAT4, CD247, MTX1, CRP, CCL20, OTULIN, TNFSF10, CRYGD, RB1, PTX3, IFNB1, PTPN22, IL2RA, SLC40A1, ANKRD55,
TXN, NR1I2, TYK2, BTNL2, IL10, SH3BP2, PTPN2, HDAC1, MAPK9, DBA2, OCRL, HPGD, CCL5, IL6, HGD, NOD2
